Organism: Drosophila melanogaster
Source: FlyBase phenotype annotations (phenotypic class, or the anatomical structure affected)
Further genes annotated only to more specific terms: 361

Genes whose perturbation gives this phenotype (22):
- Abl (Abl tyrosine kinase): Abl<2> PMID:15207236; Abl<4> PMID:15207236
- Alk (Anaplastic lymphoma kinase): Alk<F1251L> (increased number, larval stage) PMID:35972154; Alk<Y1355S> (increased number, larval stage) PMID:35972154
- Chi (Chip): Chi<e5.5> PMID:10751171
- chic (chickadee): chic<05205a> PMID:10069335
- comm (commissureless): comm<unspecified> PMID:9459439
- Delta (delta): Delta<EP3816.A> PMID:16326033
- ed (echinoid): ed<2B8> (increased number) PMID:14623819
- enok (enoki mushroom): enok<1> (larval stage) PMID:11231125
- gcm (glial cells missing): gcm<ΔP1> PMID:10603342
- Gug (Grunge): Gug<unspecified> (ectopic, germline clone) PMID:11792320
- jing (jing): jing<3> PMID:12111212
- jumu (jumeau): jumu<06439> PMID:10910130; jumu<X3> PMID:10910130
- mira (miranda): mira<ZZ176> PMID:11641232; mira<L44> PMID:10903176
- N (Notch): N<l1N-ts1> (increased number) PMID:11526076; N<nd-1-dse> (heat sensitive) PMID:19956683
- ringer (ringmaker): ringer<915> (embryonic stage) PMID:27422099
- robo1 (roundabout 1): robo1<3> PMID:9458045; robo1<5> PMID:9458045; robo1<1> PMID:9459439; 1 more
- rumi (rumi): rumi<Δ26> (increased number) PMID:18243100
- sad (shadow): sad<unspecified> (ectopic) PMID:12676319
- sli (slit): sli<2> PMID:23720041; sli<2> PMID:17121810
- SoxN (SoxNeuro): SoxN<U6-35> PMID:12183374
- stan (starry night): stan<unspecified> PMID:12074553
- zld (zelda): zld<G0353> PMID:16525017

Phenotype: larval neuron
Neuron that is part of the larval nervous system. Neurons with functional roles in the larva are born during the embryonic phase of neurogenesis and further neurons, with adult-specific roles, are born during the postembryonic phase, which begins during larval development (Lacin and Truman, 2016).
Identifier: FBbt:00001446
Synonyms: embryonic/larval neuron
Parent terms: is a neuron; part of larval nervous system
Child terms with annotated genes: segmental nerve pioneer neuron (1); RP neuron (92); larval abdominal 1 neuron (14); larval abdominal 2 neuron (11); larval abdominal 3 neuron (11); larval abdominal 4 neuron (12); larval abdominal 5 neuron (12); larval abdominal 6 neuron (12); larval abdominal 7 neuron (11); mesothoracic anterior fascicle neuron (1); mesothoracic posterior fascicle neuron (2); metathoracic anterior fascicle neuron (1); metathoracic posterior fascicle neuron (1); larval abdominal intersegmental nerve neuron (46); larval abdominal segmental nerve neuron (17); prothoracic gland innervating neuron (1); embryonic/larval corpus cardiacum innervating neuron (1); eye photoreceptor precursor cell (2); larval neurosecretory neuron (69); larval aminergic neuron (11); larval peptidergic neuron (20); larval cholinergic neuron (8); larval GABAergic neuron (7); larval glutamatergic neuron (6); embryonic/larval sensory neuron (193); larval CNS neuron (201); larval PNS neuron (191); larval pacemaker neuron (5)
